Gene list: Decreased Circulating Progesterone Level MP:0005185
Species: Mus musculus
Database: Enrichr library MGI Mammalian Phenotype Level 4 2024
Set type: genes associated with a phenotype
Resource: http://www.informatics.jax.org/

Genes (32):
- Abca1 (ATP-binding cassette, sub-family A member 1)
- Adcyap1 (adenylate cyclase activating polypeptide 1)
- Afp (alpha fetoprotein)
- Akr1b10 (aldo-keto reductase family 1, member B10)
- Por (cytochrome p450 oxidoreductase)
- Bmal1 (basic helix-loop-helix ARNT like 1)
- Cdk4 (cyclin dependent kinase 4)
- CGB1
- Clock (clock circadian regulator)
- Cnr1 (cannabinoid receptor 1)
- Crybb2 (crystallin, beta B2)
- Csf2 (colony stimulating factor 2 (granulocyte-macrophage))
- Ddr2 (discoidin domain receptor family, member 2)
- Edn2 (endothelin 2)
- Esr1 (estrogen receptor 1 (alpha))
- Fshb (follicle stimulating hormone beta)
- Fshr (follicle stimulating hormone receptor)
- Fzd4 (frizzled class receptor 4)
- Gnrhr (gonadotropin releasing hormone receptor)
- Inhba (inhibin beta-A)
- Irs2 (insulin receptor substrate 2)
- Kpna1 (karyopherin subunit alpha 1)
- Lhcgr (luteinizing hormone/choriogonadotropin receptor)
- Mark2 (MAP/microtubule affinity regulating kinase 2)
- Nr2c2 (nuclear receptor subfamily 2, group C, member 2)
- Nr2f2 (nuclear receptor subfamily 2, group F, member 2)
- Nr5a2 (nuclear receptor subfamily 5, group A, member 2)
- Pappa (pregnancy-associated plasma protein A)
- Prlr (prolactin receptor)
- Rbms1 (RNA binding motif, single stranded interacting protein 1)
- Timp1 (tissue inhibitor of metalloproteinase 1)
- Tshr (thyroid stimulating hormone receptor)
